Organism: Homo sapiens
Source: Enrichr library Rummagene signatures
Set type: gene sets mined from supplementary tables of open-access papers
Resource: https://rummagene.com/

Labelled up (94):
- HNF1B (HNF1 homeobox B)
- COX8A (cytochrome c oxidase subunit 8A)
- CYP19A1 (cytochrome P450 family 19 subfamily A member 1)
- DKK4 (dickkopf Wnt signaling pathway inhibitor 4)
- FGF23 (fibroblast growth factor 23)
- MRGPRE (MAS related GPR family member E)
- GLDN (gliomedin)
- PDIA2 (protein disulfide isomerase family A member 2)
- FAM78B (family with sequence similarity 78 member B)
- KCNK18 (potassium two pore domain channel subfamily K member 18)
- MMP1 (matrix metallopeptidase 1)
- SMO (smoothened, frizzled class receptor)
- FGF6 (fibroblast growth factor 6)
- PRKN (parkin RBR E3 ubiquitin protein ligase)
- WT1 (WT1 transcription factor)
- HLA-DRB3 (major histocompatibility complex, class II, DR beta 3)
- TSHR (thyroid stimulating hormone receptor)
- S100A9 (S100 calcium binding protein A9)
- SPTA1 (spectrin alpha, erythrocytic 1)
- RNF225 (ring finger protein 225)
- SOCS1 (suppressor of cytokine signaling 1)
- PTCHD4 (patched domain containing 4)
- EPHA7 (EPH receptor A7)
- EPHA3 (EPH receptor A3)
- DIRAS2 (DIRAS family GTPase 2)
- TMPRSS2 (transmembrane serine protease 2)
- PXT1 (peroxisomal testis enriched protein 1)
- ZNF32 (zinc finger protein 32)
- ACRBP (acrosin binding protein)
- CYP3A5 (cytochrome P450 family 3 subfamily A member 5)
- NTRK1 (neurotrophic receptor tyrosine kinase 1)
- NTRK3 (neurotrophic receptor tyrosine kinase 3)
- RET (ret proto-oncogene)
- CDKL4 (cyclin dependent kinase like 4)
- TNNI3K (TNNI3 interacting kinase)
- SENP3 (SUMO specific peptidase 3)
- ADARB2 (adenosine deaminase RNA specific B2 (inactive))
- FPGT-TNNI3K (FPGT-TNNI3K readthrough)
- ARHGAP40 (Rho GTPase activating protein 40)
- KCNJ6 (potassium inwardly rectifying channel subfamily J member 6)
- TSPAN5 (tetraspanin 5)
- HLA-DRB4 (major histocompatibility complex, class II, DR beta 4)
- IL21R (interleukin 21 receptor)
- HLA-DRB5 (major histocompatibility complex, class II, DR beta 5)
- VMO1 (vitelline membrane outer layer 1 homolog)
- CPT1B (carnitine palmitoyltransferase 1B)
- TMEM213 (transmembrane protein 213)
- GNA15 (G protein subunit alpha 15)
- TBC1D8B (TBC1 domain family member 8B)
- USP50 (ubiquitin specific peptidase 50)
- OR2M5 (olfactory receptor family 2 subfamily M member 5)
- EPHB1 (EPH receptor B1)
- TMEM156 (transmembrane protein 156)
- F8A1 (coagulation factor VIII associated 1)
- F8A2 (coagulation factor VIII associated 2)
- TAC3 (tachykinin precursor 3)
- GPR132 (G protein-coupled receptor 132)
- FLT1 (fms related receptor tyrosine kinase 1)
- PCDHB16 (protocadherin beta 16)
- LAPTM5 (lysosomal protein transmembrane 5)
- PAX5 (paired box 5)
- OR2M3 (olfactory receptor family 2 subfamily M member 3)
- ASB12 (ankyrin repeat and SOCS box containing 12)
- HSD17B13 (hydroxysteroid 17-beta dehydrogenase 13)
- CAPN11 (calpain 11)
- EIF4EBP3 (eukaryotic translation initiation factor 4E binding protein 3)
- OR2M7 (olfactory receptor family 2 subfamily M member 7)
- GRIN2A (glutamate ionotropic receptor NMDA type subunit 2A)
- CD80 (CD80 molecule)
- SPEM2 (SPEM family member 2)
- PREX2 (phosphatidylinositol-3,4,5-trisphosphate dependent Rac exchange factor 2)
- PTPRD (protein tyrosine phosphatase receptor type D)
- HLA-DRB1 (major histocompatibility complex, class II, DR beta 1)
- EDNRA (endothelin receptor type A)
- CARD11 (caspase recruitment domain family member 11)
- SERF1B (small EDRK-rich factor 1B)
- SERF1A (small EDRK-rich factor 1A)
- PLAC8L1 (PLAC8 like 1)
- FLT3 (fms related receptor tyrosine kinase 3)
- HOOK1 (hook microtubule tethering protein 1)
- KDR (kinase insert domain receptor)
- PLPPR3 (phospholipid phosphatase related 3)
- BMP10 (bone morphogenetic protein 10)
- NDUFS5 (NADH:ubiquinone oxidoreductase subunit S5)
- ERG (ETS transcription factor ERG)
- F8A3 (coagulation factor VIII associated 3)
- CYP3A43 (cytochrome P450 family 3 subfamily A member 43)
- TNIK (TRAF2 and NCK interacting kinase)
- OR2M2 (olfactory receptor family 2 subfamily M member 2)
- ARHGDIB (Rho GDP dissociation inhibitor beta)
- RDH16 (retinol dehydrogenase 16)
- SMIM26 (small integral membrane protein 26)
- LEP (leptin)
- KCNJ5 (potassium inwardly rectifying channel subfamily J member 5)

Set: PMC7077928-43032 2019 95 MOESM3 ESM.xls-Up Geen-Symbol
Study: PMC7077928
